Compounds and their targets, DrugCentral
Organism: Rattus norvegicus
Each line gives the genes, then the name.

Drd2 (pKi 5.57; gpcr); Drd3 (pKi 7.53; gpcr) -> ropinirole
Drd2 (pKi 7.48; gpcr); Htr2a (pKi 5.85; gpcr); Drd1 (pKi 5.8; gpcr) -> molindone
Drd2 (pKi 7.5; gpcr) -> lumateperone
Drd2 (pKi 7.88; gpcr); Htr2a (pKi 7.62; gpcr); Drd1 (pKi 6.37; gpcr) -> biriperone
Drd2 (pKi 7.96; gpcr); Drd1 (pKi 6.62; gpcr); Drd3 (pKi 7.44; gpcr) -> diamorphine
Drd2 (pKi 8.51; gpcr); Drd3 (pKi 9.35; gpcr) -> pramipexole
Drd2 (pKi 9.7; gpcr); Htr1a (pKi 10.05; gpcr); Htr2a (pKi 8.64; gpcr) -> brexpiprazole
Drd3 (antagonist; pKi 7.4; gpcr) -> amisulpride
Dusp6 (pIC50 4.69; enzyme) -> menadione
Dyrk1a (pAC50 5.02; kinase) -> mitoxantrone
Dyrk1a (pAC50 5.03; kinase) -> tonzonium
Dyrk1a (pAC50 5.83; kinase) -> bergapten
Ednra (antagonist; pKi 9.37; gpcr) -> sitaxentan
Ednra (pIC50 4.16; gpcr) -> sulfathiazole
Ednra (pIC50 5.4; gpcr) -> sulfamethoxazole
Ednra (pIC50 6.11; gpcr) -> sulfafurazole
Ednra (pIC50 6.11; gpcr) -> sulfisoxazole acetyl
Ednra (pKi 8.19; gpcr); Abcb11 (pIC50 4.51; transporter); Ednrb (pIC50 7.02; gpcr) -> bosentan
Esr1 (pIC50 7.95; transcription factor); Esr2 (pIC50 7.95; transcription factor) -> lasofoxifene
Esr1 (pIC50 8.23; transcription factor) -> fulvestrant
Esr1 (pKd 5.52; transcription factor) -> estradiol mustard
Faah (pIC50 4.1; enzyme) -> carprofen
Faah (pIC50 5.3; enzyme) -> palmidrol
Faah (pIC50 5.48; enzyme) -> nicotinamide
Faah (pIC50 8; enzyme) -> orlistat
Fabp1 (pKd 5.22; unclassified) -> clofibrate
Fabp1 (pKd 7.03; unclassified) -> choline fenofibrate
Fabp1 (pKd 7.74; unclassified) -> fenofibrate
Fabp1 (pKi 4.35; unclassified) -> bezafibrate
Fabp1 (pKi 4.89; unclassified) -> lorazepam
Fabp1 (pKi 4.94; unclassified); Akr1b1 (pIC50 5.214; enzyme) -> ketorolac
Fabp1 (pKi 5.49; unclassified) -> diclofenac
Fabp1 (pKi 5.58; unclassified); Nr3c1 (pIC50 7.28; transcription factor) -> prednisolone
Fabp1 (pKi 5.58; unclassified); Nr3c1 (pIC50 7.28; transcription factor) -> prednisolone tebutate
Fabp1 (pKi 5.73; unclassified) -> gemfibrozil
Fabp1 (pKi 5.93; unclassified); Ptgs1 (pIC50 6.77; enzyme) -> flurbiprofen
Fabp1 (pKi 5.9; unclassified) -> indoprofen
Fabp1 (pKi 6.74; unclassified) -> oleic acid
Fdft1 (pIC50 6.19; enzyme); Fdps (inhibitor; pIC50 5.13; enzyme) -> ibandronic acid
Fdps (inhibitor; pIC50 6.3; enzyme) -> zoledronic acid
